GO Biological Process Annotations 2025
Organism: Homo sapiens
Source: Harmonizome
curated annotations of genes with biological processes

## cellular response to cytochalasin B
Genes: POTEF

## positive regulation of sulfur metabolic process
Any process that activates or increases the frequency, rate or extent of the chemical reactions and pathways involving sulfur or compounds containing sulfur. (Gene Ontology, GO_0051176)
Genes: CTNNB1, DAND5, PXYLP1, TCF7L2

## regulation of neural crest cell differentiation
Genes: BMPR1A

## negative regulation of dephosphorylation
Any process the stops, prevents, or reduces the frequency, rate or extent of removal of phosphate groups from a molecule. (Gene Ontology, GO_0035305)
Genes: CHORDC1, INPP5K, NHLRC1, URI1

## negative regulation of protein folding
Any process that stops, prevents or reduces the frequency, rate or extent of protein folding. (Gene Ontology, GO_1903333)
Genes: BAG5, PDCD5, PDCL3, SNRNP70

## oligodendrocyte progenitor proliferation
Genes: MIOS

## lipoxin B4 biosynthetic process
The chemical reactions and pathways resulting in the formation of lipoxin B4. Lipoxin B4 is a C20 hydroxy fatty acid having (5S)-, (14R)- and (15S)-hydroxy groups as well as (6E)- (8Z)-, (10E)- and (12E)-double bonds. (Gene Ontology, GO_2001306)
Genes: ALOX12

## positive regulation of fibrinolysis
Any process that activates, maintains or increases the frequency, rate or extent of fibrinolysis, an ongoing process that solubilizes fibrin, resulting in the removal of small blood clots. (Gene Ontology, GO_0051919)
Genes: F12, KLKB1, PLG, ZNF160

## GDP-fucose import into Golgi lumen
Genes: SLC35C1

## determination of intestine left/right asymmetry
Determination of the asymmetric location of the intestine loops with respect to the left and right halves of the organism. (Gene Ontology, GO_0071908)
Genes: NPHP3

## thiamine transport
The directed movement of thiamine into, out of or within a cell, or between cells, by means of some agent such as a transporter or pore. Thiamine is vitamin B1, a water soluble vitamin present in fresh vegetables and meats, especially liver. (Gene Ontology, GO_0015888)
Genes: SLC19A2, SLC19A3, SLC22A1, SLC22A2, SLC35F3

## cellular response to vasopressin
Genes: ADCY6, SCNN1A, SCNN1B, SCNN1D, SCNN1G

## regulation of glomerular filtration
Any process that modulates the frequency, rate or extent of glomerular filtration. Glomerular filtration is the process in which blood is filtered by the glomerulus into the renal tubule. (Gene Ontology, GO_0003093)
Genes: EMP2, F2R, F2RL1, GAS6, PDGFB, PTPRU

## mast cell proliferation
The expansion of a mast cell population by cell division. (Gene Ontology, GO_0070662)
Genes: KIT

## negative regulation of glycogen catabolic process
Any process that stops, prevents, or reduces the frequency, rate or extent of the chemical reactions and pathways resulting in the breakdown of glycogen. (Gene Ontology, GO_0045818)
Genes: INS, PPP1R3B

## alcohol biosynthetic process
The chemical reactions and pathways resulting in the formation of alcohols, any of a class of compounds containing one or more hydroxyl groups attached to a saturated carbon atom. (Gene Ontology, GO_0046165)
Genes: DBH, DHDDS, MOXD1

## regulation of extrathymic T cell differentiation
Genes: PRDM1, ZNF683

## interneuron migration
Genes: DRD1, DRD2, LHX6, SOX1

## positive regulation of arachidonate secretion
Genes: AVPR1B, PLA2G10, PLA2R1

## phosphatidylinositol catabolic process
The chemical reactions and pathways resulting in the breakdown of phosphatidylinositol, any glycophospholipid with its sn-glycerol 3-phosphate residue is esterified to the 1-hydroxyl group of 1D-myo-inositol. (Gene Ontology, GO_0031161)
Genes: INPP5F

## regulation of phosphatidylserine metabolic process
Genes: MFSD2A

## branchiomotor neuron axon guidance
The process in which a branchiomotor neuron growth cone is directed to a specific target site. Branchiomotor neurons are located in the hindbrain and innervate branchial arch-derived muscles that control jaw movements, facial expression, the larynx, and the pharynx. (Gene Ontology, GO_0021785)
Genes: NRP1, NRP2, PLXNA3, PLXNA4, SEMA3A, SEMA3F

## purine ribonucleoside diphosphate catabolic process
The chemical reactions and pathways resulting in the breakdown of purine ribonucleoside diphosphate, a compound consisting of a purine base linked to a ribose sugar esterified with diphosphate on the sugar. (Gene Ontology, GO_0009181)
Genes: ENTPD4, NUDT18

## cellular response to camptothecin
Any process that results in a change in state or activity of a cell (in terms of movement, secretion, enzyme production, gene expression, etc.) as a result of a camptothecin stimulus. (Gene Ontology, GO_0072757)
Genes: BLM, RAD51, SPIDR

## diadenosine hexaphosphate catabolic process
Genes: NUDT10, NUDT11, NUDT3, NUDT4, NUDT4B

## heparin proteoglycan biosynthetic process
Genes: ANGPT1, CSGALNACT1, GLCE, SLC10A7

## actomyosin contractile ring contraction
Genes: VPS4A

## lipoprotein biosynthetic process
The chemical reactions and pathways resulting in the formation of any conjugated, water-soluble protein in which the nonprotein group consists of a lipid or lipids. (Gene Ontology, GO_0042158)
Genes: ALOX12B, APOE, ATG10, ATG7, PORCN, UGCG

## regulation of leukocyte apoptotic process
Any process that modulates the frequency, rate or extent of leukocyte apoptotic process. (Gene Ontology, GO_2000106)
Genes: ADAM17, HCLS1, MERTK, TARP

## 'de novo' pyrimidine nucleobase biosynthetic process
The chemical reactions and pathways resulting in the formation of pyrimidine nucleobases, 1,3-diazine, organic nitrogenous bases, beginning with the synthesis of a pyrimidine ring from simpler precursors. (Gene Ontology, GO_0006207)
Genes: ACOD1, DHODH

